GO term: intracellular sphingolipid homeostasis
Species: Schizosaccharomyces pombe
Database: Gene Ontology annotations
Description: A homeostatic process involved in the maintenance of a steady state level of sphingolipids within a cell.
Identifier: GO:0090156
Synonyms: cellular sphingolipid homeostasis
Parent terms: is a intracellular chemical homeostasis; is a lipid homeostasis
Aspect: biological process
Evidence codes: IBA biological aspect of ancestor

Genes annotated directly (1):
- orm1 (ORMDL family protein): involved in, IBA
